Organism: Homo sapiens
Source: SMPDB, Enrichment Map gene sets

Genes (20):
- HSPA5 (heat shock protein family A (Hsp70) member 5)
- TOP2B (DNA topoisomerase II beta)
- PTGS1 (prostaglandin-endoperoxide synthase 1)
- TOP2A (DNA topoisomerase II alpha)
- HSP90B1 (heat shock protein 90 beta family member 1)
- CYP3A4 (cytochrome P450 family 3 subfamily A member 4)
- PDIA6 (protein disulfide isomerase family A member 6)
- ERP29 (endoplasmic reticulum protein 29)
- ABCB1 (ATP binding cassette subfamily B member 1)
- CYP3A5 (cytochrome P450 family 3 subfamily A member 5)
- PDIA4 (protein disulfide isomerase family A member 4)
- PDIA2 (protein disulfide isomerase family A member 2)
- MPO (myeloperoxidase)
- PPIB (peptidylprolyl isomerase B)
- HYOU1 (hypoxia up-regulated 1)
- ABCC3 (ATP binding cassette subfamily C member 3)
- DNAJB11 (DnaJ heat shock protein family (Hsp40) member B11)
- UGT1A1 (UDP glucuronosyltransferase family 1 member A1)
- SDF2L1 (stromal cell derived factor 2 like 1)
- PTGS2 (prostaglandin-endoperoxide synthase 2)

Pathway: Etoposide Action Pathway
Identifier: SMP0000442
